# MP:0008783 decreased B cell apoptosis

Organism: Mus musculus
Source: Enrichr library MGI Mammalian Phenotype 2017
Set type: genes associated with a phenotype

Genes (9):
- Birc3 (baculoviral IAP repeat-containing 3)
- Bmf (BCL2 modifying factor)
- Cxcr4 (C-X-C motif chemokine receptor 4)
- Dusp4 (dual specificity phosphatase 4)
- Fas (Fas cell surface death receptor)
- Fcgr2b (Fc receptor, IgG, low affinity IIb)
- Ptpn22 (protein tyrosine phosphatase, non-receptor type 22 (lymphoid))
- S1pr2 (sphingosine-1-phosphate receptor 2)
- Smad3 (SMAD family member 3)
